Organism: Danio rerio
Source: ZFIN single-gene phenotypes, by affected structure or process
Aspect: biological process

Genes whose perturbation gives this phenotype (1):
- cthrc1a (collagen triple helix repeat containing 1a): (delayed) AB + MO1-cthrc1a ZDB-PUB-190512-8

Further genes annotated to more specific terms (10):
arl6ip1, buc, erbb2, kitlga, notch1a, pard3ab, pdgfra, ripply1, sox10, tfap2a

Phenotype: blastoderm segmentation
The hierarchical steps resulting in the progressive subdivision of the anterior/posterior axis of the embryo.
Identifier: GO:0007350
Parent terms: is a embryonic pattern specification; is a segmentation
Child terms with annotated genes: tripartite regional subdivision (1); periodic partitioning (1); trunk segmentation (8)
